Organism: Mus musculus
Source: Gene Ontology annotations
Aspect: cellular component
Evidence codes: EXP inferred from experiment; IBA biological aspect of ancestor; IDA direct assay; IEA electronic annotation; IMP mutant phenotype; ISO sequence orthology; ISS sequence or structural similarity; NAS non-traceable author statement

Genes annotated directly (24):
- Pld3 (phospholipase D family member 3): is active in, ISS; IEA; ISO | located in, ISS; IEA; ISO
- Gusb (glucuronidase, beta): is active in, IMP PMID:23897660; IDA PMID:8200966
- Lgmn (legumain): is active in, ISS; IBA; IEA; ISO
- Rnaset2b (ribonuclease T2B): is active in, ISO | located in, ISS; IEA
- Plbd2 (phospholipase B domain containing 2): located in, EXP PMID:17007843; EXP PMID:17105447; IEA; ISO
- Rnaset2a (ribonuclease T2A): is active in, ISO | located in, ISS; IEA
- Man2b2 (mannosidase 2, alpha B2): is active in, IEA
- Snrnp70 (small nuclear ribonucleoprotein 70 (U1)): located in, IEA; ISO
- Hexb (hexosaminidase B): located in, NAS PMID:6458607
- Cubn (cubilin): located in, ISO
- Gba1 (glucosylceramidase beta 1): located in, IDA PMID:18022370
- Sgsh (N-sulfoglucosamine sulfohydrolase (sulfamidase)): is active in, IMP PMID:10561464
- Epdr1 (ependymin related 1): located in, EXP PMID:16954209; IEA; ISO
- Hexa (hexosaminidase A): located in, NAS PMID:6458607
- Scarb2 (scavenger receptor class B, member 2): located in, IDA PMID:18022370
- Hgsnat (heparan-alpha-glucosaminide N-acetyltransferase): is active in, IDA PMID:16960811
- Hpse (heparanase): is active in, ISO PMID:15126626
- Ids (iduronate 2-sulfatase): is active in, IDA PMID:17876721 | located in, IEA
- Naglu (alpha-N-acetylglucosaminidase (Sanfilippo disease IIIB)): is active in, IDA PMID:15537895
- Fasl (Fas ligand): located in, IEA
- Idua (iduronidase, alpha-L): is active in, IMP PMID:17101178; IMP PMID:9660052 | located in, IEA
- Neu1 (neuraminidase 1): located in, IEA
- Npc2 (NPC intracellular cholesterol transporter 2): is active in, IEA; ISO
- Pdgfrb (platelet derived growth factor receptor, beta polypeptide): located in, IEA

Genes annotated directly: located in, ISS; IEA; ISO (5):
- Acp2
- Man2b1 (mannosidase 2, alpha B1)
- Neu4 (sialidase 4)
- Nsg1 (neuron specific gene family member 1)
- Nsg2 (neuron specific gene family member 2)

Complexes and other annotated entities (3):
- Beta-hexosaminidase A complex: located in, NAS PMID:6458607
- Beta-hexosaminidase B complex: located in, NAS PMID:6458607
- Beta-hexosaminidase S complex: located in, NAS PMID:6458607

Further genes annotated to more specific terms (5):
- Zp3r (zona pellucida 3 receptor)
- Spata31 (spermatogenesis associated 31)
- Spaca7 (sperm acrosome associated 7)
- Lamp2 (lysosomal-associated membrane protein 2)
- Hspa8 (heat shock protein family A (Hsp70) member 8)

GO term: lysosomal lumen
The volume enclosed within the lysosomal membrane.
Identifier: GO:0043202
Parent terms: is a vacuolar lumen; part of lysosome
Child terms with annotated genes: acrosomal lumen (3); lysosomal matrix (2)
